microRNA family: miR-140-3p.1
Species: Homo sapiens
Database: TargetScan Human 7.2
Method: predicted from conserved seed matches in 3' UTRs; 8mer sites are usually the strongest, then 7mer-m8 and 7mer-A1

Predicted targets whose best site is 7mer-a1 (189):
UNC5C, LMTK2, IPO7, KDM7A, TMED7, TMEM11, NME1, YWHAZ, EPC1, CHD8, ADGRB2, ZNF445, ARIH1, ANKFY1, PLEKHM1, DAZ4, DLX5, ZNF207, G3BP2, NOL4, MET, ELOVL5, NOVA1, ANKS1B, CNPY3,
SH3BGRL3, NPR3, KIAA1549L, DNAJB1, TENM1, BRPF3, PKP1, PTGFR, PHLPP2, SIRPA, LRRFIP1, FBXW11, CCDC144A, HSF2, HMGB3, GREB1L, ABL1, SIPA1L3, ANKRD12, SOCS5, ELL, AMMECR1, CRKL, ZBTB20, ELAVL3,
ZNF638, KIF2A, SATB1, CCDC74A, MBNL3, CTBP2, CSE1L, BAP1, CABLES1, PABPN1, SLC23A2, ZNF839, ZBTB35, PTPRM, RCAN1, FGF13, NF1, DCUN1D1, VEGFA, NAV3, SNCA, B4GALT4, HNRNPA1, SCRG1, TRIM28,
ALG11, HNRNPA2B1, GABRB1, PEG10, HOXA11, TRIM44, CPEB2, YWHAE, MAP2K6, SS18, CLTC, EMSY, PRKD1, NCKAP1, PANK2, CADM2, USP32, NCOA7, LHFPL2, MATR3, ENAH, HHIP, SLC7A14, GHR, GATA6,
KCTD16, PABPC1, GRIN3A, SCYL3, LFNG, UBE2E2, P4HA1, TTC9, WEE1, HGF, USP15, SHANK2, ITSN1, RFXAP, SEPHS1, IKZF3, CYLD, MEIS2, GBA1, SDHD, SPRED1, PLEKHA8, SEC61A1, UQCR10, RTN4,
PIK3R1, GRIA1, NID1, SEMA3A, ZFP36L2, SAMD12, RYBP, HSPD1, VGLL2, HIF1A, TCF4, RGMB, PACSIN1, THAP1, RUBCNL, ENSG00000263020, NCAN, ELMO1, FUBP3, CDKN2AIP, SUGP1, GADD45G, ING1, CYLC1, HCFC1,
RBM33, AC026703.1, CCER1, ZNF292, TAF1D, ZNF618, GRID2, RERE, EYA4, BCL2L2-PABPN1, KPNA3, SMAP1, TPK1, RCHY1, SACK1D, SRCIN1, PHF8, STIM2, TLE4, UBTF, ZFHX4, PIP4K2A, STK4, ANGEL2, MYT1L,
STK35, FRS2, POU3F3, RAB21, PABPC3, DCP2, ARNT2, DYNLL2, NRIP3, FN1, MAP3K3, CERS6, KCNK10, MYO5B

Predicted targets whose best site is 7mer-m8 (252):
TYRO3, SLITRK4, ILRUN, PI4KB, KHDRBS2, UBR2, SNX21, DENND4C, DBNL, MTSS1, TRPS1, DDA1, ATXN7L3, PEAK1, CCS, ILKAP, RAD51D, C1GALT1, DAND5, JAK1, NAALADL1, PLEKHG3, ADGRL2, WASF2, ABHD2,
TMEM208, SDHC, RAB11B, DDX11, TGFBR3, DDN, DDI2, QTMAN, ALDH5A1, MRC2, ZHX3, PAX7, SCN3A, NDST1, CBL, NUCLEOLIN, SLC8A1, HNRNPA0, KCNJ9, FBXO42, TAX1BP3, SMUG1, TRMT10B, MEF2C, RFX7,
FBXO21, SHC1, ZNF423, LAMC3, RBM15B, CXCR5, FGF9, SLC30A3, MTPN, RELT, DDX27, MAFG, KCNC3, LIF, BAG1, AP2M1, MIDEAS, UCK2, SSH1, SCN1A, SAMD8, WDR91, C17orf75, EPC2, FPGS,
ADGRL1, AKAP13, NAGA, RAB30, SPOUT1, AQP10, GABRB2, ZC3H6, ATXN7L3B, FBXO44, VSX2, ANGEL1, AGFG2, HMGCS1, APLP2, RFX5, WDR82, DACH1, FMNL3, GRM4, PTCH1, E2F3, BSN, RHOC, CAMK2G,
ELK4, DIP2B, DAB2, LARP1, GLYCTK, HAP1, PLXNC1, ARHGAP5, SZT2, TRAF6, RSBN1, DUSP2, REV3L, TMED8, TNIK, SLC36A4, FBXO33, CISD3, HBP1, ADAM17, TACC1, ARRB1, STARD3NL, BAHD1, PGBD5,
VCPIP1, TMEM178B, SOX12, TNRC6A, GRHL2, GK, CISD1, SNX19, NDST2, RUFY4, EIF5A2, TMEM120B, GRM2, SLC35F6, TPRG1, COL23A1, ATF7IP, CHST14, GAN, MYPN, ZDHHC18, WDFY2, DDX5, ZC3H4, DESI1,
XPNPEP2, SYN1, ADAM10, USP1, HP1BP3, CTSW, NDST3, CYB561, DEF6, KCTD6, USP36, CTNNBL1, CACNA1E, SYVN1, AEN, NEMP1, PLXNA4, YY1, RNF44, CABP7, FURIN, KLF2, MSH5, SBK1, HMGCR,
KIF5A, HNRNPUL2, USP9X, STARD4, TMEM184B, MLLT3, RASSF1, PLEKHM2, CAMKK1, DNAAF19, RUSC1, KIF1B, FAM78B, SNAP25, SHANK3, TARDBP, PIP4P1, IL17RE, PDE3A, POTEM, NSL1, KAT7, HOOK1, PTPRJ, DLGAP3,
TMEM94, CLMN, PRSS46P, SELENOI, NR2C2, EZH1, KCTD15, NUDT18, SYNC, MFAP2, PIK3CA, MMRN2, CXCR4, GLT8D1, NR4A3, ALDH1A3, CAMKV, PAM, ZRANB1, TTC39C, CUL2, GRN, DEPDC5, FCGRT, CELF2,
IRGQ, ATL3, ZNRF3, AHCYL2, AK4, HIC1, CTDSPL2, ISCA2, VTI1B, PTCHD1, POTEG, SUSD6, KCNC4, SLC46A1, SSR3, DBP, SFT2D2, CASC3, ANKRD52, PRKAB2, ARIH2, CCDC97, SATB2, WNT9A, SORT1,
DRP2, UBP1

Predicted targets whose best site is 8mer (224):
S1PR2, RTN2, LIPA, MARCKSL1, DDX19B, SRRM1, KCNK17, ASCC1, SIRT1, MACIR, PDPK1, PCDH10, SEC23IP, HNRNPK, HS3ST2, VPS13D, ZNF646, GRIK2, ATP2B4, SLC7A6, PELI2, SMG1, IRF6, RSPH9, RNASEK-C17orf49,
SNRNP27, TUB, ADD3, DNAJC5, KIF5B, MBD6, SIN3B, PIK3CB, CAP1, ADGRG4, KIAA2013, POMGNT1, MOBP, POGZ, TAF11, EHD4, TAF4, PRKCB, OTUD7A, PAQR4, IPPK, PET100, IL6ST, NR6A1, FRMPD3,
MGAT1, NBL1, RC3H1, TEAD1, COL7A1, AP4E1, AGO1, TSPYL5, SNX22, BACC1, ENSG00000249967, TNFAIP1, WDR55, ZFYVE26, TMEM260, PRKCE, SLC25A29, RNF40, ADAMTS5, AIDA, TENM2, HELLS, KDM3A, CLEC16A, PRPF38A,
KIAA1549, DONSON, HNRNPAB, MICOS10-NBL1, GARRE1, LPAR2, VKORC1L1, MIA3, TIGD3, OSBPL10, COL4A1, CPSF6, FZD2, RAI14, TSPYL6, DNM1L, KANSL1, RAB5B, ARHGAP18, WNT2B, CAPRIN2, MAPK8, FAM53B, BHLHE40, AC010327.2,
CLOCK, ITGA6, CIC, LRP6, IL17RD, ADA, TTBK1, RAB23, TMEM127, SVOP, ECE1, MXI1, DYRK1A, TSPYL1, NCOA5, UBALD1, FHDC1, UBE2L3, ZFAT, MRPS23, FAM222B, NPFFR2, KDM2A, EXOSC7, LTBP1,
PLEKHA2, CREBZF, ABCA12, WNT9B, EDEM1, CHIC1, GXYLT1, SETD1A, RAP1B, TMEM229B, ATP1B2, CRK, HSPH1, ABCA1, GSK3B, ZNF704, VPS37C, RALGPS2, POLR2F, PAQR7, DDX42, CASD1, NHLH2, LIMK2, THPO,
RNF20, ARHGAP12, LRIG1, FAM199X, MRPL48, EMC8, EIF4EBP2, RBM45, GOLPH3L, CEP170, CCNT1, SIX5, SERAC1, MOB3B, COA5, PPARGC1B, LONRF3, ITGA10, POMT2, SLC17A9, NFIB, COLQ, NTN4, LDLRAD4, MTRNR2L5,
HNRNPDL, ZNF706, CDH8, CELF1, FGD5, USP34, DCTN5, GINS2, PPP2R5E, RBM12, GSTM3, FAM174B, ACBD5, RTL8A, SLC29A2, TSPO2, LINC02898, FAM110D, DNAJB4, LRRC59, STXBP4, ARID5B, CBARP, ATP9A, RIT2,
ZMAT3, TNFSF12, SRPK1, MGAT3, DAAM1, TRMO, ASB6, GRIA4, RNF34, HMG20A, TENT5C, SLITRK1, ACTA1, ELOVL1, UNC45A, TLL1, SPINDOC, MANEA, ATP2B1, PAX2, IRF2, BTBD7, PPFIA2, PPP1R10
